# Trafficking: vesicle targeting/fusion: CORVET/HOPS

Organism: Caenorhabditis elegans
Source: WormCat

Genes (4):
vps-11, vps-33.1, vps-39, vps-8
